# regulation of embryonic development

Organism: Drosophila melanogaster
Source: Gene Ontology annotations
Aspect: biological process
Evidence codes: IEA electronic annotation; IMP mutant phenotype

Any process that modulates the frequency, rate or extent of embryonic development.

Genes annotated directly (10):
- dgrn (degringolade): involved in, IMP PMID:21486924
- how (held out wings): involved in, IMP PMID:9755209
- LanA (Laminin A): involved in, IEA
- lark (lark): involved in, IMP PMID:8307324
- mfr (misfire): involved in, IMP PMID:17386097
- Pp2B-14D (Protein phosphatase 2B at 14D): involved in, IMP PMID:20561515
- Rrp40 (Ribosomal RNA processing 40): involved in, IMP PMID:32645003
- Top1 (Topoisomerase 1): involved in, IMP PMID:10885744
- wntD (wnt inhibitor of Dorsal): involved in, IMP PMID:16107793
- Yp3 (Yolk protein 3): involved in, IMP PMID:1909425

Further genes annotated to more specific terms (39):
Rho1 smog Rac1 Rab35 tsl SelG FER nyo zye bnk dyl tyn ttk Rap1 Shark Arp53D Dok RhoGEF2 dia WASp mey CG14427 hop cta zld
scaf m slpr Mtl Rac2 Ggamma1 msn Rab11 upd1 PDZ-GEF hzg Gbeta13F pyd neo

Identifier: GO:0045995
Parent terms: is a regulation of multicellular organismal development
Regulates: regulates embryo development
Child terms with annotated genes: regulation of gastrulation (9); regulation of embryonic cell shape (30); positive regulation of embryonic development (3)
